Disease: Distal renal tubular acidosis with anemia
Species: Homo sapiens
Database: Orphanet rare diseases and associated genes
Description: A rare form of distal renal tubular acidosis characterized by a defect in renal acidification and hereditary hemolytic anemia.
Identifier: ORPHA:93610
Parent terms: is a Distal renal tubular acidosis; is a Rare constitutional hemolytic anemia due to a red cell membrane anomaly

Associated genes (1):
- SLC4A1 (solute carrier family 4 member 1 (Diego blood group)): disease-causing germline mutation(s)
